Gene set: small myocardial fiber
Species: Mus musculus (genes given as human orthologs)
Database: Harmonizome dataset MPO Gene-Phenotype Associations
Description: decreased size of the terminally differentiated, non-proliferative, cardiac muscle fibers, the multinucleated muscle cells of the heart (Mammalian Phenotype Ontology, MP_0004565)
Link: http://www.informatics.jax.org/searches/Phat.cgi?id=MP:0004565
Set type: phenotype
Association: gene-phenotype associations from phenotyping studies of knockout mice
Measurement: association by various assays depending on phenotype

Genes (8):
- AKT1 (AKT serine/threonine kinase 1)
- CDKN1B (cyclin dependent kinase inhibitor 1B)
- CXADR (CXADR cell adhesion molecule)
- LMNA (lamin A/C)
- MYOZ2 (myozenin 2)
- PHIP (PHIP subunit of CUL4-Ring ligase complex)
- SLC6A6 (solute carrier family 6 member 6)
- XIRP2 (xin actin binding repeat containing 2)
